# proximal straight tubule

Organism: Danio rerio
Source: ZFIN single-gene phenotypes, by affected structure or process
Aspect: zebrafish anatomy

Portion of the renal tubule which is just posterior to the proximal convoluted tubule.

Genes whose perturbation gives this phenotype (2):
- ocrl (OCRL inositol polyphosphate-5-phosphatase): (decreased length) AB + MO2-ocrl ZDB-PUB-191106-4; (decreased length) ocrl<umc5Tg/umc5Tg> ZDB-PUB-191106-4
- ncapg2 (non-SMC condensin II complex, subunit G2): (increased diameter) WT + CRISPR2-ncapg2 ZDB-PUB-190105-10; (increased diameter) WT + CRISPR1-ncapg2 ZDB-PUB-190105-10; (increased diameter) WT + MO1-ncapg2 ZDB-PUB-190105-10

Identifier: ZFA:0005291
Parent terms: is a renal duct; part of renal tubule
